# T4 vertebral cartilage condensation

Organism: Mus musculus
Source: Alliance of Genome Resources curated wild-type expression
Aspect: anatomical structure

Genes expressed here (14):
- Chrd (chordin): (TS20, immunohistochemistry) PMID:20807528
- Hoxb3 (homeobox B3): (TS19, RNA in situ) PMID:8625838
- Hoxb4 (homeobox B4): (TS19, RNA in situ) PMID:8625838
- Hoxa3 (homeobox A3): (TS20, RNA in situ) PMID:2904354
- Hoxb6 (homeobox B6): (TS19, RNA in situ) PMID:8104549; (TS19, RNA in situ) PMID:8625838
- Hoxa7 (homeobox A7): (TS19, RNA in situ) PMID:8625838; (TS20, RNA in situ) PMID:1358593
- Hoxd4 (homeobox D4): (TS19, RNA in situ) PMID:8625838
- Hoxb8 (homeobox B8): (TS19, RNA in situ) PMID:8625838
- Pax1 (paired box 1): (TS20, RNA in situ) PMID:8625838
- Bmper (BMP-binding endothelial regulator): (TS20, RNA in situ) PMID:20807528
- Hoxa5 (homeobox A5): (TS19, RNA in situ) PMID:8625838; (TS20, RNA in situ) PMID:1976088; 1 more
- Hoxc5 (homeobox C5): (TS19, RNA in situ) PMID:8625838; (TS20, RNA in situ) PMID:1976088
- Hoxb5 (homeobox B5): (TS19, RNA in situ) PMID:8625838
- Hoxc6 (homeobox C6): (TS20, RNA in situ) PMID:9242489; (TS19, RNA in situ) PMID:8625838

Identifier: EMAPA:19361
Parent terms: is a thoracic vertebral cartilage condensation
